Organism: Bos taurus
Source: Gene Ontology annotations
Aspect: molecular function
Evidence codes: IDA direct assay; IEA electronic annotation

Genes annotated directly (4):
- NEDD4L (NEDD4 like E3 ubiquitin protein ligase): enables, IEA
- NEDD4 (NEDD4 E3 ubiquitin protein ligase): enables, IEA
- CSN2 (casein beta): enables, IDA PMID:11045601
- P00974: enables, IDA PMID:8973172

GO term: potassium channel inhibitor activity
Binds to and stops, prevents, or reduces the activity of a potassium channel.
Identifier: GO:0019870
Parent terms: is a ion channel inhibitor activity; is a potassium channel regulator activity
